Organism: Saccharomyces cerevisiae
Source: YeastEnrichr library GO Biological Process 2018
Set type: genes annotated to a Gene Ontology biological process

Genes (10):
- GCR1 (transcription regulator GCR1)
- MIG1 (transcription factor MIG1)
- MIG2 (Mig2p)
- NRG1 (transcriptional regulator NRG1)
- NRG2 (Nrg2p)
- SNF8 (ESCRT-II subunit protein SNF8)
- SPT6 (chromatin-remodeling histone chaperone SPT6)
- TUP1 (chromatin-silencing transcriptional regulator TUP1)
- VPS25 (ESCRT-II subunit protein VPS25)
- VPS36 (ESCRT-II subunit protein VPS36)

Set: negative regulation of transcription by glucose (GO:0045014)
